Organism: Homo sapiens
Source: DSigDB
Evidence: approved drug, PubChem bioassay activity

Targets (2):
- CCR5 (C-C motif chemokine receptor 5): IC50 0.0002 uM; IC50 0.00037 uM; IC50 0.00043 uM; IC50 0.0013 uM
- SLC47A1 (solute carrier family 47 member 1): IC50 17.3 uM

Compound: Maraviroc
